Disease: focal segmental glomerulosclerosis 3
Species: Xenopus laevis
Database: Alliance of Genome Resources disease annotations
Description: A focal segmental glomerulosclerosis that has material basis in loss of function mutation in the CD2AP gene on chromosome 6p12.3.
Identifier: DOID:0112245
Synonyms: CD2AP-related condition; FSGS3
Parent terms: is a autosomal genetic disease; is a focal segmental glomerulosclerosis
Evidence codes: IEA electronic annotation

Associated genes (2):
- cd2ap.S (CD2-associated protein S homeolog): implicated via orthology, IEA based on CD2AP (Hsa)
- cd2ap.L (CD2-associated protein L homeolog): implicated via orthology, IEA based on CD2AP (Hsa)
